Set: 18406887-Table7
Species: Homo sapiens
Database: Harmonizome dataset GeneSigDB Published Gene Signatures
Study: PMID:18406887
Link: http://genesigdb.org/genesigdb/signaturedetail.jsp?signatureId=18406887-Table7
Set type: PubMedID
Association: gene-PubMedID associations by PubMedID of publication reporting gene signature
Measurement: association by data aggregation

Genes (14):
AGO2, AP1S2, CDIP1, CLDN11, DIAPH2, ETNK1, GATAD2B, MLST8, MRPL20, NBR2, PAK6, RABEP1, RRP7A, SH2B1
